Relations of Homo sapiens PLEKHB2 in curated interaction databases, through Pathway Commons

PLEKHB2 interacts with ALOXE3 (BioGRID) [PMID 26186194]; ATF7IP (BIND/IntAct/HPRD) [PMID 15231748]; BHLHE40 (IntAct/BioGRID) [PMID 25416956]; BIRC2 (IntAct/BioGRID) [PMID 30561431]; C1orf94 (IntAct/BioGRID) [PMID 25416956, 32296183]; CD68 (IntAct/BioGRID) [PMID 32296183]; CDA (IntAct/BioGRID) [PMID 25416956, 32296183]; CFTR (IntAct) [PMID 35156780]; CGAS (BioGRID) [PMID 30471916]; CGRRF1 (IntAct/BioGRID) [PMID 26186194, 28514442, 33961781]; CLDN19 (IntAct/BioGRID) [PMID 32296183]; CST6 (IntAct/BioGRID) [PMID 26186194, 28514442]; DAZAP2 (IntAct/BioGRID) [PMID 25416956, 32296183]; DCUN1D1 (IntAct/BioGRID) [PMID 32296183]; EMP1 (IntAct/BioGRID) [PMID 32296183]; EMP3 (IntAct/BioGRID) [PMID 32296183]; EPN1 (IntAct/BioGRID) [PMID 25416956]; EPN2 (IntAct/BioGRID) [PMID 32296183]; FAM168A (IntAct/BioGRID) [PMID 32296183]; FOXD4L3 (IntAct/BioGRID) [PMID 32296183]; GGA3 (IntAct/BioGRID) [PMID 32296183]; GJB2 (IntAct/BioGRID) [PMID 32296183]; GLIS2 (IntAct/BioGRID) [PMID 32296183]; HEY1 (IntAct/BioGRID) [PMID 32296183]; HEYL (IntAct/BioGRID) [PMID 32296183].
PLEKHB2 interacts with HGS (IntAct/BioGRID) [PMID 32296183]; HIVEP1 (BioGRID) [PMID 32296183]; IKBKG (IntAct/BioGRID) [PMID 30561431]; ITCH (BioGRID) [PMID 26186194]; KRT31 (IntAct/BioGRID) [PMID 17353931]; KRT34 (IntAct/BioGRID) [PMID 17353931]; KRT82 (IntAct/BioGRID) [PMID 17353931]; KRT85 (IntAct/BioGRID) [PMID 17353931]; LMBR1L (BioGRID) [PMID 31073040]; MAP3K1 (BioGRID) [PMID 25260751]; MED25 (IntAct/BioGRID) [PMID 32296183]; MTURN (IntAct/BioGRID) [PMID 32296183]; NCCRP1 (BioGRID) [PMID 26186194]; NTAQ1 (IntAct/BioGRID) [PMID 32296183]; OTUB2 (IntAct/BioGRID) [PMID 32296183]; PIP4P1 (IntAct/BioGRID) [PMID 32296183]; PITX1 (IntAct/BioGRID) [PMID 32296183]; POGZ (IntAct/BioGRID) [PMID 32296183]; PROP1 (IntAct/BioGRID) [PMID 32296183]; PSMD14 (IntAct) [PMID 16169070]; RHBDD1 (IntAct/BioGRID) [PMID 32296183]; RPS27A (IntAct/BioGRID) [PMID 32296183]; RUNX1 (IntAct) [PMID 35914814]; SFT2D1 (IntAct/BioGRID) [PMID 32296183]; SNRPB (IntAct/BioGRID) [PMID 32296183].
PLEKHB2 interacts with STAM2 (IntAct/BioGRID) [PMID 25416956, 32296183]; SYNGR1 (IntAct/BioGRID) [PMID 32296183]; TANK (IntAct/BioGRID) [PMID 30561431]; TAX1BP1 (IntAct/BioGRID) [PMID 32296183]; TMEM231 (IntAct/BioGRID) [PMID 26186194, 28514442, 33961781]; TNFAIP3 (IntAct/BioGRID) [PMID 30561431]; TNFRSF10A (BioGRID) [PMID 33961781]; TNIP1 (IntAct/BioGRID) [PMID 30561431]; TRAF2 (IntAct/BioGRID) [PMID 30561431]; TRARG1 (BioGRID) [PMID 32296183]; TRIM25 (BioGRID) [PMID 29117863]; UBA1 (IntAct) [PMID 25260751]; UBA52 (IntAct/BioGRID) [PMID 32296183]; UBAC1 (IntAct/BioGRID) [PMID 32296183]; UBAP2 (IntAct/BioGRID) [PMID 32296183]; UBASH3A (IntAct/BioGRID) [PMID 32296183]; UBB (IntAct/BioGRID) [PMID 32296183]; UBC (IntAct/BioGRID) [PMID 32296183]; UBE2N (IntAct) [PMID 25260751]; UBE2V1 (IntAct) [PMID 25260751]; UBQLN2 (IntAct/BioGRID) [PMID 32296183]; UBXN6 (IntAct/BioGRID) [PMID 32296183]; UPF1 (BIND/IntAct/BioGRID/HPRD) [PMID 15231747]; YOD1 (IntAct/BioGRID) [PMID 32296183]; ZFAND2A (IntAct/BioGRID) [PMID 32296183].